ZNF573 (zinc finger protein 573)
Homo sapiens, ChEA3 tissue library, fibroblast

Content: genes co-expressed with the factor in samples of this tissue

Co-expressed genes (300):
OR52H1 COX5BP2 ASB9P1 KARS1P2 AC097463.1 POM121L10P PCNPP4 SNRNP35 ZCCHC10 PPP3CA DNM1P48 ZNF124 CYP4F8 RGS10 SMIM31 ZIM3 ZNF791 HMGN2P28 RP11-1016B18.1 VWA5B1 NUDT17 ZNF99 CHURC1-FNTB FBXO16 RP11-486M3.2
SOX7 RP11-90H3.1 RO60 CTRC ZNF20 RNF212 ATF7IP2 PDE6G ZDHHC4 SDS CTD-2028E8.1 TRAPPC2 SIM2 RP11-108F13.2 RNF138P1 RFFL SIGLEC10 TRIM73 ZNF442 COPS6 RP11-18B3.3 HSH2D RPL10P5 PRDM7 RP11-157L3.11
CTD-2651B20.5 KLRB1 RP11-430C7.2 NLRP12 LILRB1 SEC14L6 CFAP68 FNBP1P1 UBE2L2 ARID4A OR7D2 RPL30P2 ZNF396 RP11-2C24.5 PBOV1 SPATA6L CNTLN ZNF766 CTB-167G5.6 AC068491.3 CFAP221 ELMOD1 RP11-335G20.7 ATP1A4 KRT8P31
BBIP1 NELFA FLT3LG MNS1 CES4A AF111168.1 FER1L5 AP000647.3 IFT38 UBQLNL PCSK2 AGMO FXNP2 FCAR TAT CYP1A2 NME7 NDUFA1 RRP15 INSL4 NR1I3 MCM8 RPL34P31 SIDT1 RP11-341N2.5
SLC71A3P PPATP1 YY1P1 GTF2A2 RNFT2 IGHVII-28-2 LY9 MTRES1 RPL31P12 DUSP11 SYT5 RPL5P15 IKZF3 ILDR1 MAP1LC3C CHST12 CDHR4 ZNG1A RP5-859M6.1 NLRC3 RP11-591L14.2 ENY2 RPL7 PSMB6 ANKRD36
EMG1 IDH3A SCGB1D4 NFIA RP11-497H16.7 ASPA MSANTD1 ZNF549 TFAP4 S1PR2 DNAAF1 SLC13A5 HSPA8P14 FAM177B FLJ42102 CNPY2 NIPAL4 CH17-472G23.2 MOCS3 RABEPK RP11-449H3.3 MAP3K15 ZNF385C METTL6 TPRKBP1
DHODH RP11-791G16.2 CYP4F3 CD200R1L PSMG3 FBXO25 NDUFA3 SLIRP TIPE2 IFT88 RNF170 RP11-270M14.1 UNC13C GTF2F2 KCNJ5 SGSM1 RAC1P7 CXorf38 HRG CTB-134H23.3 CCT6A2P RP11-646I19.1 GYPA GP2 RP11-97O12.3
ZNF471 ATP6V0E1 MYNN COQ6 DPH6 SUGT1 MTPAP PLA2G4D CDH12 RPS12P31 ZCWPW2 SERF1B TM2D3 ATP5MK MS4A10 SYF2 AC026248.1 SLC35E2A ICE2P1 FFAR4 TSLIG1 TLK1 ZNF576 RP11-111F16.2 SACK1F
TSEN15P2 DNAH3 CTCFL RCSD1 ENOX2 AK9 ANKRD10 CLEC7A SYCE1L IMPG2 SLC39A4 RP11-47I22.4 TCF23 THOC2 SPINK9 ZNF90 SLC19A3 LRCOL1 RPL21P129 ARID5B RIMS2 ITGB8 GPR21 PPP1R27 ZNF114
SLC2A5 ATRX CEP41 RP11-307A17.2 ZNF716 MRPL22 SLC15A1 RP11-322A17.1 RP11-507M3.1 SAR1A SDCCAG8 RP5-891H21.5 PTCD1 POTEC RP11-111M22.2 HMGN2P20 POLR1G A1BG BNIPL TRAPPC4 PTPN7 TAPBP LDHAL6CP SLC22A25 RP5-1000K24.2
RGPD1 SLC6A11 RASSF6 HSD17B2 TFR2 ZNF221 C2orf68 C9orf85 CYP20A1 PPA1 PIGBOS1 DEMA1 SPAG16 NUBPL RYR3 RPS15AP27 CAPS TMEM184A TMBIM4 HDDC3 TMEM192 EXOSC1 CHP1 AKNAD1 UTP11
RNF125 LEKR1 RAP1BP3 MEIS1 HTN3 ZFP14 CCDC162P LRRC37A5P HSFY3P GDPD1 SIGLEC8 RP11-391L3.5 C8orf44 PAN3 GIMAP1 YWHAQP5 EAPP CA5A RP11-583F2.1 ZNF665 RPL18AP7 RUNDC3A RP11-345P4.6 RPL23AP51 TXNL1
